Hyperhidrosis
Homo sapiens, Harmonizome dataset CTD Gene-Disease Associations

Abnormal excessive perspiration (sweating). (Human Phenotype Ontology, HP_0000975)

Link: http://ctdbase.org/detail.go?type=disease&acc=MESH:D006945
Set type: disease
Association: gene-disease associations by manual literature curation
Measurement: association by literature curation

Genes (19):
- CYP2D6 (cytochrome P450 family 2 subfamily D member 6 (gene/pseudogene))
- SLC22A2 (solute carrier family 22 member 2)
- PRL (prolactin)
- HTR2C (5-hydroxytryptamine receptor 2C)
- KCNJ3 (potassium inwardly rectifying channel subfamily J member 3)
- KCNJ6 (potassium inwardly rectifying channel subfamily J member 6)
- CAT (catalase)
- CYP3A4 (cytochrome P450 family 3 subfamily A member 4)
- CYP2C19 (cytochrome P450 family 2 subfamily C member 19)
- SLC6A4 (solute carrier family 6 member 4)
- KCNH2 (potassium voltage-gated channel subfamily H member 2)
- GDPD3 (glycerophosphodiester phosphodiesterase domain containing 3)
- SLC2A3 (solute carrier family 2 member 3)
- HTR1A (5-hydroxytryptamine receptor 1A)
- FABP1 (fatty acid binding protein 1)
- CRH (corticotropin releasing hormone)
- SERPINA3 (serpin family A member 3)
- NR3C1 (nuclear receptor subfamily 3 group C member 1)
- HMGCS1 (3-hydroxy-3-methylglutaryl-CoA synthase 1)
